# Rheaume et al.Nat Commun.4, Retina

Organism: Mus musculus
Source: CellMarker 2.0
Tissue: Retina
Condition: normal

Marker genes (8):
- 1700121L03Rik (RIKEN cDNA 1700121L03 gene): single-cell sequencing (PMID 30018341)
- Cys1 (cystin 1): single-cell sequencing (PMID 30018341)
- D7Ertd443e (DNA segment, Chr 7, ERATO Doi 443, expressed): single-cell sequencing (PMID 30018341)
- Jhy (junctional cadherin complex regulator): single-cell sequencing (PMID 30018341)
- Kcns1 (K+ voltage-gated channel, subfamily S, 1): single-cell sequencing (PMID 30018341)
- Mmp14 (matrix metallopeptidase 14 (membrane-inserted)): single-cell sequencing (PMID 30018341)
- Sipa1l2 (signal-induced proliferation-associated 1 like 2): single-cell sequencing (PMID 30018341)
- Trarg1 (trafficking regulator of GLUT4 (SLC2A4) 1): reported as Tusc5; single-cell sequencing (PMID 30018341)

Cell Ontology: CL:0000740
Papers: Single cell transcriptome profiling of retinal ganglion cells identifies cellular subtypes. Nature communications 2018 (PMID 30018341)
